# Kingella infections

Organism: Homo sapiens
Source: Enrichr library Rare Diseases AutoRIF Gene Lists
Set type: genes associated with a disease
Resource: https://amp.pharm.mssm.edu/geneshot/

Genes (20):
- HP (haptoglobin)
- CRP (C-reactive protein)
- ADK (adenosine kinase)
- LUM (lumican)
- POLE (DNA polymerase epsilon, catalytic subunit)
- POR (cytochrome p450 oxidoreductase)
- STAR (steroidogenic acute regulatory protein)
- CIC (capicua transcriptional repressor)
- CD4 (CD4 molecule)
- GALP (galanin like peptide)
- BCR (BCR activator of RhoGEF and GTPase)
- MAL (mal, T cell differentiation protein (MAL blood group))
- KY (kyphoscoliosis peptidase)
- GAL (galanin and GMAP prepropeptide)
- KIT (KIT proto-oncogene, receptor tyrosine kinase)
- MSN (moesin)
- GAN (gigaxonin)
- G6PD (glucose-6-phosphate dehydrogenase)
- STS (steroid sulfatase)
- MARCO (macrophage receptor with collagenous structure)
